Organism: Homo sapiens
Source: Enrichr library BioPlex 2017
Set type: proteins that physically interact with the named protein or belong to its complex
Resource: http://bioplex.hms.harvard.edu/

Genes (14):
CLEC2D CHST8 ADGRG5 GCNT2 B3GALNT1 LAMP1 B3GNT2 REEP5 GLRA2 HLA-C CHST6 PDCD1 ST3GAL4 A4GNT

Gene set: FAM3C
